GO term: dopamine uptake involved in synaptic transmission
Species: Canis lupus familiaris
Database: Gene Ontology annotations
Description: The directed movement of dopamine into a presynaptic neuron or glial cell. In this context, dopamine is a catecholamine neurotransmitter and a metabolic precursor of noradrenaline and adrenaline.
Identifier: GO:0051583
Synonyms: dopamine import involved in synaptic transmission; dopamine reuptake involved in synaptic transmission
Parent terms: is a dopamine uptake; is a neurotransmitter reuptake; part of synaptic transmission, dopaminergic
Aspect: biological process
Evidence codes: IEA electronic annotation

Genes annotated directly (1):
- SLC6A2 (solute carrier family 6 member 2): involved in, IEA
